DDX10 (Homo sapiens): relations recorded in curated interaction databases

DDX10 interacts with ABT1 (BioGRID) [PMID 33961781]; ACTC1 (BioGRID) [PMID 30890647]; ADARB1 (BioGRID) [PMID 32433965, 33961781]; ANOS1 (BioGRID) [PMID 33961781]; APEX1 (BioGRID) [PMID 34079125]; APP (BioGRID) [PMID 21244100, 21832049]; AURKAIP1 (IntAct/BioGRID) [PMID 29568061]; BIRC3 (BioGRID) [PMID 30948266]; BOD1L1 (BioGRID) [PMID 35831314]; BRD4 (BioGRID) [PMID 30554943, 31239290]; BYSL (IntAct/BioGRID) [PMID 26186194, 28514442, 35271311]; CAND1 (IntAct/BioGRID) [PMID 21145461]; CDK7 (IntAct/BioGRID) [PMID 29568061]; CDK8 (IntAct/BioGRID) [PMID 29568061]; CDX1 (IntAct/BioGRID) [PMID 28514442]; CHD3 (BioGRID) [PMID 28977666]; CHD4 (BioGRID) [PMID 28977666]; CIT (BioGRID) [PMID 31586073]; CKB (BioGRID) [PMID 26344197]; CSNK2B (BioGRID) [PMID 35271311]; DDRGK1 (BioGRID) [PMID 32807901]; DDX23 (BioGRID) [PMID 34079125]; DDX54 (BioGRID) [PMID 26344197]; DDX56 (BioGRID) [PMID 26344197]; DGCR8 (IntAct/BioGRID) [PMID 28514442].
DDX10 interacts with DHX40 (BioGRID) [PMID 34079125]; DNAJB6 (BioGRID) [PMID 33957083]; DNAJC8 (BioGRID) [PMID 33957083]; DNAJC9 (BioGRID) [PMID 33957083]; E2F4 (BioGRID) [PMID 35253629]; EED (IntAct/BioGRID) [PMID 26496610]; ESR1 (IntAct/BioGRID) [PMID 31527615]; ESR2 (BioGRID) [PMID 29509190]; ETV3 (IntAct/BioGRID) [PMID 35140242]; FBL (IntAct/BioGRID) [PMID 29568061, 34079125]; FBXO7 (BioGRID) [PMID 27503909]; FGF13 (BioGRID) [PMID 33961781]; FGF8 (IntAct/BioGRID) [PMID 28514442]; FGFBP1 (BioGRID) [PMID 33961781]; G3BP2 (IntAct/BioGRID) [PMID 19615732]; GLDC (BioGRID) [PMID 34244482]; H1-1 (BioGRID) [PMID 33961781]; H1-4 (IntAct/BioGRID) [PMID 28514442, 33961781]; H1-5 (IntAct/BioGRID) [PMID 30021884]; H1-6 (IntAct/BioGRID) [PMID 28514442]; H1-7 (BioGRID) [PMID 33961781]; H2AB2 (BioGRID) [PMID 33961781]; H2AB3 (BioGRID) [PMID 33961781]; H2AC11 (BioGRID) [PMID 33961781]; H2AC13 (BioGRID) [PMID 33961781].
DDX10 interacts with H2AC15 (BioGRID) [PMID 33961781]; H2AC16 (BioGRID) [PMID 33961781]; H2AC17 (BioGRID) [PMID 33961781]; H2BC10 (BioGRID) [PMID 34079125]; H2BC4 (BioGRID) [PMID 34079125]; H2BC6 (BioGRID) [PMID 34079125]; H2BC7 (BioGRID) [PMID 34079125]; H2BC8 (BioGRID) [PMID 34079125]; H3-3A (BioGRID) [PMID 36089195]; H3-3B (BioGRID) [PMID 36089195]; H3-4 (IntAct/BioGRID) [PMID 30021884]; H3C1 (IntAct/BioGRID) [PMID 29568061]; H3C10 (IntAct/BioGRID) [PMID 29568061]; H3C11 (IntAct/BioGRID) [PMID 29568061]; H3C12 (IntAct/BioGRID) [PMID 29568061]; H3C2 (IntAct/BioGRID) [PMID 29568061]; H3C3 (IntAct/BioGRID) [PMID 29568061]; H3C4 (IntAct/BioGRID) [PMID 29568061]; H3C6 (IntAct/BioGRID) [PMID 29568061]; H3C7 (IntAct/BioGRID) [PMID 29568061]; H3C8 (IntAct/BioGRID) [PMID 29568061]; HABP4 (BioGRID) [PMID 28695742]; HNF4A (BIND) [PMID 14988562]; HNRNPCL2 (BioGRID) [PMID 33961781]; IFI16 (IntAct/BioGRID) [PMID 25665578, 25693804, 31665637].
DDX10 interacts with ILF3 (BioGRID) [PMID 33961781]; IPO5 (BioGRID) [PMID 35271311]; KLF16 (IntAct/BioGRID) [PMID 35140242]; KLF9 (IntAct/BioGRID) [PMID 35140242]; KRR1 (BioGRID) [PMID 33961781]; KRT17 (BioGRID) [PMID 29859926]; LIN28A (IntAct/BioGRID) [PMID 33961781, 34816099]; LIN28B (BioGRID) [PMID 33961781]; LMBR1L (BioGRID) [PMID 31073040]; LMNB1 (BioGRID) [PMID 35271311]; LTV1 (BioGRID) [PMID 35271311]; LYAR (BioGRID) [PMID 33961781]; MAGEB2 (BioGRID) [PMID 33961781]; MAX (BIND) [PMID 12808131]; MNDA (IntAct/BioGRID) [PMID 25665578]; MYC (BIND/BioGRID) [PMID 12808131, 29467282, 30415952, 35013218, 36424410]; MYCN (BioGRID) [PMID 35013218]; NAA40 (BioGRID) [PMID 33916271]; NEIL1 (BioGRID) [PMID 33961781]; NGDN (BioGRID) [PMID 33961781]; NIFK (BioGRID) [PMID 34079125]; NOL10 (BioGRID) [PMID 33961781]; NOL12 (IntAct/BioGRID) [PMID 26186194, 28514442]; NOP53 (IntAct/BioGRID) [PMID 28514442]; NOP56 (IntAct/BioGRID) [PMID 26496610, 34079125].
DDX10 interacts with NPM1 (BioGRID) [PMID 33961781]; NPM3 (BioGRID) [PMID 33961781]; NR2C2 (BioGRID) [PMID 30463901]; NTRK1 (BioGRID) [PMID 25921289]; NUMA1 (IntAct/BioGRID) [PMID 30021884]; OBSL1 (BioGRID) [PMID 24711643]; PARP1 (BioGRID) [PMID 34079125]; PLEKHA4 (BioGRID) [PMID 31091453]; PNMA8A (BioGRID) [PMID 33961781]; POLR1G (BioGRID) [PMID 34079125]; PRKCI (IntAct/BioGRID) [PMID 31980649]; PRKN (BioGRID) [PMID 35509820]; PRKRA (BioGRID) [PMID 33961781]; PTGES3 (BioGRID) [PMID 33961781]; PUM3 (BioGRID) [PMID 26344197]; PWP1 (BioGRID) [PMID 26344197]; RAF1 (BioGRID) [PMID 36244648]; RARA (BioGRID) [PMID 33961781]; RBM19 (BioGRID) [PMID 33961781]; RBM34 (IntAct/BioGRID) [PMID 28514442]; RBM4B (BioGRID) [PMID 33961781]; RNF144A (BioGRID) [PMID 29212245]; RPL10 (BioGRID) [PMID 33961781]; RPL10A (BioGRID) [PMID 33961781]; RPL11 (BioGRID) [PMID 33961781].
DDX10 interacts with RPL13 (BioGRID) [PMID 33961781]; RPL13A (BioGRID) [PMID 33961781]; RPL14 (BioGRID) [PMID 33961781]; RPL15 (BioGRID) [PMID 33961781]; RPL17 (BioGRID) [PMID 33961781]; RPL18 (IntAct/BioGRID) [PMID 28514442, 33961781]; RPL18A (IntAct/BioGRID) [PMID 28514442]; RPL19 (BioGRID) [PMID 33961781]; RPL23A (IntAct/BioGRID) [PMID 30021884, 33961781]; RPL3 (BioGRID) [PMID 33961781]; RPL30 (IntAct/BioGRID) [PMID 28514442]; RPL31 (BioGRID) [PMID 33961781, 34079125]; RPL35 (BioGRID) [PMID 33961781]; RPL36 (BioGRID) [PMID 33961781]; RPL37A (IntAct/BioGRID) [PMID 28514442]; RPL4 (BioGRID) [PMID 33961781]; RPL7A (BioGRID) [PMID 33961781]; RPL8 (BioGRID) [PMID 33961781]; RPLP0 (BioGRID) [PMID 33961781]; RPS10 (BioGRID) [PMID 33961781]; RPS16 (BioGRID) [PMID 33961781]; RPS19 (BioGRID) [PMID 33961781]; RPS2 (BioGRID) [PMID 33961781]; RPS24 (BioGRID) [PMID 34079125]; RPS3 (BioGRID) [PMID 33961781].
DDX10 interacts with RPS6 (IntAct/BioGRID) [PMID 29568061, 33961781, 34079125]; RPS8 (BioGRID) [PMID 33961781]; RPSA (BioGRID) [PMID 33961781]; RPSA2 (BioGRID) [PMID 33961781]; SERBP1 (BioGRID) [PMID 28695742]; SIRPA (BioGRID) [PMID 19299420]; SIRT7 (BioGRID) [PMID 22586326]; SMC5 (IntAct) [PMID 36373674]; SNIP1 (BioGRID) [PMID 30404004]; SRFBP1 (IntAct/BioGRID) [PMID 26186194, 28514442, 33961781]; SRP14 (BioGRID) [PMID 33961781]; SRSF1 (BioGRID) [PMID 33961781]; SRSF4 (BioGRID) [PMID 33961781]; SRSF5 (BioGRID) [PMID 33961781]; SRSF6 (BioGRID) [PMID 33961781]; STAU1 (BioGRID) [PMID 30948266, 36232890]; TAF1 (BIND) [PMID 12808131]; TERF2IP (BioGRID) [PMID 34079125]; TIPARP (BioGRID) [PMID 35439318]; TP53 (BioGRID) [PMID 32807901]; TRIM11 (BioGRID) [PMID 29581427]; TRIM25 (BioGRID) [PMID 29117863]; TRIM67 (BioGRID) [PMID 36215168]; TSR1 (BioGRID) [PMID 35271311]; VIRMA (BioGRID) [PMID 29507755].
DDX10 interacts with WASHC2A (BioGRID) [PMID 35831314]; WDR46 (BioGRID) [PMID 28514442]; XRCC6 (BioGRID) [PMID 30585729]; ZBTB2 (BioGRID) [PMID 33301849]; ZBTB47 (BioGRID) [PMID 33961781]; ZC3H10 (BioGRID) [PMID 33961781]; ZC3H18 (BioGRID) [PMID 29298432]; ZC3H3 (BioGRID) [PMID 33961781]; ZC3HAV1 (IntAct/BioGRID) [PMID 28514442]; ZNF2 (IntAct/BioGRID) [PMID 28514442, 33961781]; ZNF330 (BioGRID) [PMID 34079125]; ZNF346 (BioGRID) [PMID 33961781]; ZNF668 (BioGRID) [PMID 33961781]; ZRANB1 (BioGRID) [PMID 35944360].